Disease: large cell carcinoma
Species: Rattus norvegicus
Database: Alliance of Genome Resources disease annotations
Description: A carcinoma that is composed of large, monotonous rounded or overtly polygonal-shaped cells with abundant cytoplasm.
Identifier: DOID:4552
Synonyms: large cell carcinomas
Parent terms: is a carcinoma
Child terms with annotated genes: large cell neuroendocrine carcinoma (1); lung large cell carcinoma (4)
Evidence codes: IEA electronic annotation

Associated genes (3):
- Met (MET proto-oncogene, receptor tyrosine kinase): implicated via orthology, IEA based on MET (Hsa)
- Strap (serine/threonine kinase receptor associated protein): implicated via orthology, IEA based on STRAP (Hsa)
- Prkca (protein kinase C, alpha): implicated via orthology, IEA based on PRKCA (Hsa)

Further genes annotated to more specific terms (4):
Slc7a5, Chrna5, Mill1, Ptpn13
